Organism: Homo sapiens
Source: Harmonizome dataset GeneSigDB Published Gene Signatures
Set type: PubMedID
Association: gene-PubMedID associations by PubMedID of publication reporting gene signature
Measurement: association by data aggregation

Genes (13):
- ALDH4A1 (aldehyde dehydrogenase 4 family member A1)
- AP2B1 (adaptor related protein complex 2 subunit beta 1)
- BBC3 (BCL2 binding component 3)
- CMC2 (C-X9-C motif containing 2)
- DCK (deoxycytidine kinase)
- ECT2 (epithelial cell transforming 2)
- EXT1 (exostosin glycosyltransferase 1)
- GMPS (guanosine monophosphate synthase)
- MS4A7 (membrane spanning 4-domains A7)
- OXCT1 (3-oxoacid CoA-transferase 1)
- PALM2AKAP2 (PALM2 and AKAP2 fusion)
- TGFB3 (transforming growth factor beta 3)
- TMEM74B (transmembrane protein 74B)

Set: 15073102-Table1d
Study: PMID:15073102
Link: http://genesigdb.org/genesigdb/signaturedetail.jsp?signatureId=15073102-Table1d
